Organism: Homo sapiens
Source: Harmonizome dataset Pathway Commons Protein-Protein Interactions
Set type: interacting protein
Association: protein-protein associations from low-throughput or high-throughput protein-protein interaction data
Measurement: association by data aggregation

Genes (27):
AMOT AMOTL1 AMOTL2 CCDC85C CHD3 GSK3B LATS1 LIN7C MPDZ NF2 NHERF2 PALS1 PARD3 PATJ PDLIM7 PIK3CA PTPN14 RAPGEF2 TP53BP2 UBC UBQLN4 WBP2 YAP1 YWHAB YWHAE
YWHAH YWHAZ

Set: ATPIF1
ATPase inhibitory factor 1. This gene encodes a mitochondrial ATPase inhibitor. Alternative splicing occurs at this locus and three transcript variants encoding distinct isoforms have been identified. [provided by RefSeq, Jul 2008] (NCBI Entrez Gene Database, 93974)
Link: http://www.ncbi.nlm.nih.gov/gene/93974
